# amphetamine abuse

Organism: Caenorhabditis elegans
Source: Alliance of Genome Resources disease annotations
Evidence codes: IEA electronic annotation; IMP mutant phenotype

A substance abuse that involves the recurring use of amphetamines despite negative consequences.

Associated genes (24):
- ctl-1 (Catalase-2): marker via orthology, IEA based on Cat (Rno)
- ctl-3 (Catalase): marker via orthology, IEA based on Cat (Rno)
- glr-3 (Glutamate receptor ionotropic, kainate glr-3): implicated via orthology, IEA based on Gria2 (Rno) | marker via orthology, IEA based on Gria1 (Rno)
- nsy-1 (Mitogen-activated protein kinase kinase kinase nsy-1;mitogen-activated protein kinase kinase kinase): implicated, IMP (eg691) PMID:21565252
- akt-2 (Serine/threonine-protein kinase akt-2): implicated via orthology, IEA based on AKT1 (Hsa)
- lgc-37 (Ligand-Gated ion Channel): implicated via orthology, IEA based on GABRG2 (Hsa)
- akt-1 (Serine/threonine-protein kinase akt-1): implicated via orthology, IEA based on AKT1 (Hsa)
- dat-1 (Sodium-dependent dopamine transporter): implicated, IMP (ok157) PMID:38960397
- cat-1 (Major facilitator superfamily (MFS) profile domain-containing protein): implicated, IMP (e1111) PMID:22642886
- trpa-1 (Ion transport domain-containing protein;Transient receptor potential cation channel subfamily A member 1 homolog): implicated via orthology, IEA based on Trpa1 (Rno)
- npr-7 (G-protein coupled receptors family 1 profile domain-containing protein): implicated via orthology, IEA based on NPY1R (Hsa)
- mgl-2 (G-protein coupled receptors family 3 profile domain-containing protein): implicated via orthology, IEA based on Grm5 (Rno)
- gbb-1 (G-protein coupled receptors family 3 profile domain-containing protein;Gamma-aminobutyric acid type B receptor subunit 1): implicated via orthology, IEA based on GABBR1 (Hsa)
- glr-1 (Glutamate receptor 1): marker via orthology, IEA based on Gria1 (Rno) | implicated via orthology, IEA based on Gria2 (Rno)
- glb-34 (Globin domain-containing protein): marker via orthology, IEA based on MB (Hsa)
- glr-2 (Glutamate receptor 2): implicated via orthology, IEA based on Gria2 (Rno) | marker via orthology, IEA based on Gria1 (Rno)
- npr-11 (Putative neuropeptide Y receptor 11): implicated via orthology, IEA based on NPY1R (Hsa)
- ntc-1 (Nematocin): marker via orthology, IEA based on Oxt (Rno)
- kin-1 (cAMP-dependent protein kinase catalytic subunit): marker via orthology, IEA based on Prkaca (Rno)
- unc-25 (Glutamate decarboxylase;Glutamate decarboxylase 1): implicated via orthology, IEA based on GAD1 (Hsa), GAD2 (Hsa)
- ctl-2 (Peroxisomal catalase 1): marker via orthology, IEA based on Cat (Rno)
- cat-2 (Biopterin-dependent aromatic amino acid hydroxylase family profile domain-containing protein;Tyrosine 3-monooxygenase): implicated, IMP (e1112) PMID:22642886
- glb-14 (Globin domain-containing protein): marker via orthology, IEA based on MB (Hsa)
- npr-12 (G-protein coupled receptors family 1 profile domain-containing protein): implicated via orthology, IEA based on NPY1R (Hsa)

Identifier: DOID:670
Synonyms: amphetamine-related disorder; amphetamine-related disorders; amphetamine use disorder
Parent terms: is a substance abuse
